Disease: primary hypomagnesemia
Species: Caenorhabditis elegans
Database: Alliance of Genome Resources disease annotations
Description: A metal metabolism disorder characterized by very low serum magnesium levels often with secondary hypocalcemia with onset typically in the first months of life.
Identifier: DOID:0060879
Synonyms: familial hypomagnesemia with hypercalciuria and nephrocalcinosis; HOMG; magnesium deficiencies; magnesium deficiency; primary familial hypomagnesemia
Parent terms: is a nutritional deficiency disease; is a metal metabolism disorder
Child terms with annotated genes: renal hypomagnesemia 4 (1); intestinal hypomagnesemia 1 (1); renal hypomagnesemia 6 (3); renal hypomagnesemia 7, with or without dilated cardiomyopathy (1)
Evidence codes: IEA electronic annotation

Associated genes (2):
- Y71H2AM.1 (N(6)-L-threonylcarbamoyladenine synthase): implicated via orthology, IEA based on KAE1 (Sce)
- rme-2 (EGF-like domain-containing protein): implicated via orthology, IEA based on EGF (Hsa)

Further genes annotated to more specific terms (5):
cnnm-1 cnnm-2 cnnm-3 gon-2 ragc-1
